olfactory region
Danio rerio, Alliance of Genome Resources curated wild-type expression

Anatomical cluster that is located in the anterior region of the cranium and provides structural support for the peripheral olfactory organ.

Identifier: ZFA:0000351
Synonyms: ethmoid region
Parent terms: is a anatomical cluster; part of cranium
Child terms with annotated genes: mesethmoid bone (1); parasphenoid (20); neurocranial trabecula (34); ethmoid cartilage (50); kinethmoid bone (1)
Aspect: zebrafish anatomy

Genes expressed here (13):
- acana (aggrecan a): (Larval:Day 4, RNA in situ) PMID:15003632; (Larval:Protruding-mouth, RNA in situ) PMID:15003632
- bmp4 (bone morphogenetic protein 4): (Pharyngula:Prim-25, RNA in situ) PMID:22016187
- dspa (desmoplakin a): (Hatching:Long-pec, RNA in situ) PMID:29522173
- dspb (desmoplakin b): (Larval:Day 4, RNA in situ) PMID:29522173
- fgf10a (fibroblast growth factor 10a): (Pharyngula:Prim-25, RNA in situ) PMID:22016187
- fgf8a (fibroblast growth factor 8a): (Adult, RNA in situ) PMID:17448458
- gnrh3 (gonadotropin-releasing hormone 3): (Hatching:Long-pec, RNA in situ) PMID:32376893; (Larval:Protruding-mouth, RNA in situ) PMID:32376893; 1 more
- gper1 (G protein-coupled estrogen receptor 1): (Hatching:Long-pec, RNA in situ) PMID:29065151
- msx1a (muscle segment homeobox 1a): (Pharyngula:High-pec, RNA in situ) PMID:22016187; (Hatching:Long-pec, RNA in situ) PMID:22016187
- pax9 (paired box 9): (Pharyngula:Prim-25, RNA in situ) PMID:22016187; (Pharyngula:High-pec, RNA in situ) PMID:22016187; 1 more
- prokr1b (prokineticin receptor 1b): (Hatching:Long-pec, RNA in situ) PMID:32376893; (Larval:Protruding-mouth, RNA in situ) PMID:32376893; 1 more
- sox9a (SRY-box transcription factor 9a): (Pharyngula:Prim-25, RNA in situ) PMID:22016187; (Pharyngula:High-pec, RNA in situ) PMID:22016187
- tgfb3 (transforming growth factor, beta 3): (Larval:Protruding-mouth, RNA in situ) PMID:15739231; (Hatching:Long-pec, RNA in situ) PMID:15739231

Further genes annotated to more specific terms (82):
abcc6b.1, atoh8, bglap, bmper, cacnb4b, ccn2a, ccn2b, churc1, col10a1a, col11a1a, col11a1b, col11a2, col1a1a, col1a2, col22a1, col2a1a, col5a1, creb3l2, ctsk, cyp26b1, dact1, dcn, ddr2a, ddr2b, dlx2a,
dlx2b, dlx3b, dlx5a, emilin1b, enpp2, entpd5a, epyc, fam20b, fgf20a, fgfr3, foxc1b, foxe1, gdf5, hdac4, hspa12b, ids, irf6, jun, kdm6a, loxl3b, matn1, mgp, mir140, mir27a, nog3,
panx3, pcna, pds5b, plxnb2a.1, rad21a, rspo2, rspo3, runx2a, runx2b, satb2, sgms2a, six1b, slc5a12, slc5a8l, smc1al, smc3, sod3b, sox10, sox9b, sp7, spp1, st3gal4, tgds, ucmaa, ucmab,
vdra, wnt5b, wnt9a, wwtr1, xylt1, zfhx3b, zfhx4
